Gene set: GOMF_HYDROLASE_ACTIVITY_ACTING_ON_GLYCOSYL_BONDS
Species: Homo sapiens
Database: MSigDB 2026.2.Hs, GO molecular function
Description: hydrolase activity, acting on glycosyl bonds
Exact source: GO:0016798

Members (125):
ABHD10, ADPRH, ADPRHL1, ADPRS, AGL, AMY1A, AMY1B, AMY1C, AMY2A, AMY2B, APEX1, BST1, CD38, CEMIP, CEMIP2, CHIA, CHIT1, CLN5, CTBS, DCTD, DNPH1, EDEM1, EDEM2, EDEM3, ENGASE,
FUCA1, FUCA2, GAA, GALC, GANAB, GANC, GBA1, GBA2, GBA3, GBE1, GLA, GLB1, GLB1L, GLB1L2, GLB1L3, GM2A, GNE, GUSB, HEXA, HEXB, HEXD, HPSE, HPSE2, HYAL1, HYAL2,
HYAL3, HYAL4, IDUA, IL18R1, IL18RAP, IL1R1, IL1RAP, IL1RAPL1, IL1RAPL2, IL33R, IL36R, KL, KLB, LALBA, LCT, LCTL, LYG1, LYG2, LYZ, LYZL1, LYZL2, LYZL4, LYZL6, MACROD1, MACROD2,
MAN1A1, MAN1A2, MAN1B1, MAN1C1, MAN2A1, MAN2A2, MAN2B1, MAN2B2, MAN2C1, MANBA, MANEA, MANEAL, MBD4, MGAM, MGAM2, MOGS, MPG, MUTYH, MYORG, NAGA, NAGLU, NAGPA, NEIL1, NEIL2, NEIL3,
NEU1, NEU2, NEU3, NEU4, NTHL1, OARD1, OGA, OGG1, OTOG, OTOGL, OVGP1, PARG, PCNA, PGGHG, QNG1, SARM1, SI, SIRAL1, SMUG1, SPACA5, SPACA5B, SPAM1, TDG, TREH, UNG
